microRNA set: positive regulation of prostaglandin secretion (GO:0032308)
Species: Rattus norvegicus
Database: miEAA, GO Annotations indirect mature

microRNAs (3):
- rno-miR-133a-3p
- rno-miR-203a-3p
- rno-miR-290
